NHEJ1 (Homo sapiens): relations recorded in curated interaction databases

NHEJ1 interacts with ATM (BioGRID) [PMID 18644470]; BRD4 (BioGRID) [PMID 32416067]; CYREN (BioGRID) [PMID 30017584]; FBXW7 (BioGRID) [PMID 26774286]; FOXB1 (IntAct/BioGRID) [PMID 25609649]; H2AX (IntAct) [PMID 18064046]; IFFO1 (IntAct) [PMID 31548606]; IGBP1 (IntAct/BioGRID) [PMID 26496610]; LIG4 (IntAct/DIP/BioGRID/HPRD) [PMID 16439205, 17567543, 21070942, 22658747, 31548606]; NAA20 (BioGRID) [PMID 22939629]; NUPR1 (BioGRID) [PMID 32780723]; PAXX (IntAct) [PMID 31548606]; PRKACB (BioGRID) [PMID 34244791]; PRKDC (IntAct/BioGRID) [PMID 18644470, 30017584, 31548606]; XRCC4 (IntAct/DIP/BioGRID/HPRD) [PMID 16439205, 17567543, 18064046, 21070942, 21349273, 21768349 and 5 more]; XRCC5 (IntAct/BioGRID) [PMID 18064046, 21349273, 26774286, 30017584, 31548606]; XRCC6 (BioGRID) [PMID 30017584].
NHEJ1 is in a complex with LIG4 (CORUM) [PMID 16439205]; XRCC4 (CORUM) [PMID 16439205].